# detection of stimulus involved in sensory perception

Organism: Mus musculus
Source: Gene Ontology annotations
Aspect: biological process
Further genes annotated only to more specific terms: 1299
Evidence codes: IEA electronic annotation

The series of events involved in sensory perception in which a sensory stimulus is received and converted into a molecular signal.

Genes annotated directly (2):
- Ppef2 (protein phosphatase, EF hand calcium-binding domain 2): involved in, IEA
- Ppef1 (protein phosphatase with EF hand calcium-binding domain 1): involved in, IEA

Identifier: GO:0050906
Synonyms: sensory detection of stimulus; sensory perception, sensory transduction of stimulus; sensory perception, stimulus detection; sensory transduction
Parent terms: is a detection of stimulus; part of sensory perception
Child terms with annotated genes: detection of chemical stimulus involved in sensory perception (1204); detection of temperature stimulus involved in sensory perception (32); detection of light stimulus involved in sensory perception (26); detection of mechanical stimulus involved in sensory perception (54)
